# AGGGCAG

Organism: Mus musculus
Source: miEAA, miRBase Seed family mature

microRNAs (1):
mmu-miR-3087-5p
